Toll signaling pathway
Drosophila melanogaster, Gene Ontology annotations

The series of molecular signals initiated by an extracellular ligand binding to the receptor Toll on the surface of a target cell, and ending with the regulation of a downstream cellular process, e.g. transcription.

Identifier: GO:0008063
Synonyms: Tl signaling pathway; Tl signalling pathway; Toll signalling pathway
Parent terms: is a cell surface receptor signaling pathway
Aspect: biological process
Evidence codes: IBA biological aspect of ancestor; IDA direct assay; IEA electronic annotation; IGI genetic interaction; IMP mutant phenotype; NAS non-traceable author statement; TAS traceable author statement

Genes annotated directly (12):
- spz (spatzle): involved in, IMP (part of positive regulation of antimicrobial peptide production) PMID:10369678; IMP (part of antifungal innate immune response) PMID:10973475; IDA PMID:12872120; IGI with Spn27A (part of dorsal/ventral axis specification) PMID:14654000; 14 more
- NT1 (Neurotrophin 1): involved in, IDA PMID:31088910
- Tehao (tehao): involved in, IGI with pll (part of antifungal innate immune response) PMID:10973475; IDA PMID:11881810
- Tl (Toll): involved in, IMP (part of positive regulation of antimicrobial peptide production) PMID:10369678; IMP (part of antifungal innate immune response) PMID:10973475; IMP PMID:12431377; IDA PMID:12872120; 11 more
- pll (pelle): involved in, TAS PMID:10589682; IMP (part of antifungal innate immune response) PMID:10973475; IGI with Traf6 PMID:11447260; IMP PMID:11606776; 8 more
- Myd88 (Myd88): involved in, IMP PMID:11606776; IGI with tub PMID:11743586; IGI with pll PMID:11743586; IMP PMID:12351681; 6 more
- dl (dorsal): involved in, IMP (part of positive regulation of antimicrobial peptide production) PMID:10369678; IGI with Spn27A (part of dorsal/ventral axis specification) PMID:14654000; IDA PMID:34576280; IDA PMID:35379744; 5 more
- spz5 (spatzle 5): involved in, IDA PMID:30361090; IGI with Myd88, Tl PMID:30361090; IDA PMID:31088910
- wek (weckle): involved in, IMP (part of dorsal/ventral axis specification) PMID:16782008
- tub (tube): involved in, IMP PMID:10512628; IMP (part of dorsal/ventral pattern formation) PMID:10512628; TAS PMID:10589682; IMP PMID:12351681; 5 more
- Dif (Dorsal-related immunity factor): involved in, IMP PMID:10197979; IMP (part of positive regulation of antimicrobial peptide production) PMID:10369678; IGI with Tl PMID:10843389; IGI with Tl PMID:28621429; 4 more
- Toll-7 (Toll-7): involved in, IMP PMID:31088910
